# Abnormal Oral Frenulum Morphology

Organism: Homo sapiens
Source: Harmonizome dataset DisGeNET Gene-Disease Associations
Set type: disease
Association: gene-disease associations curated from genetic association studies
Measurement: genetic association by data aggregation from genome-wide association and other genetic association studies

Genes (19):
COL3A1 CPLANE1 DYNC2LI1 EVC EVC2 FAM149B1 FLNA GLI1 KIAA0753 KIF7 NEK1 OFD1 PDE6D RIPK4 SETD5 TBR1 TCTN3 TMEM216 UNC80

Link: https://www.disgenet.org/browser/0/1/0/C4025881
